Set: PMC5434854 F5
Species: Homo sapiens
Database: Enrichr library PFOCR Pathways 2023
Study: PMC5434854
Set type: genes read from a pathway figure of a published paper
Resource: https://pfocr.wikipathways.org/

Genes (14):
CAT CDC42 FYN GRB2 GRB7 HGF HIF1A MET NCR2 RAC1 RGS3 SP1 TIAM1 VAV2
